microRNA set: transforming growth factor beta receptor binding (GO:0005160)
Species: Rattus norvegicus
Database: miEAA, GO Annotations indirect mature

microRNAs (1):
rno-miR-200a-3p
